Hashimoto's encephalitis
Homo sapiens, Enrichr library Rare Diseases AutoRIF Gene Lists

Set type: genes associated with a disease
Resource: https://amp.pharm.mssm.edu/geneshot/

Genes (56):
AIF1, APC, AQP4, ARHGEF1, ASL, BAD, BCR, CCL20, CCR6, CD4, CD68, CDR2, CNTNAP2, CXCL10, CYP1A1, CYP2J2, CYP3A4, CYP4F2, DMPK, DPP6, DPYSL5, ECD, EPM2A, FOXP3, GRIN1,
GRM5, HCRT, HP, IGLON5, IL10, IL17C, LGI1, MAL, MOG, MSN, MYT1, PALM, POLE, PRKN, PRNP, PRODH, PSD, REN, S1PR1, SARAF, SCD, SELL, SRI, STIM1, STIM2,
TG, TP53BP2, TPO, TYROBP, UBA3, VIP
